GO term: nucleoside catabolic process
Species: Sus scrofa
Database: Gene Ontology annotations
Description: The chemical reactions and pathways resulting in the breakdown of any one of a family of organic molecules consisting of a purine or pyrimidine base covalently bonded to a sugar ribose (a ribonucleoside) or deoxyribose (a deoxyribonucleoside).
Identifier: GO:0009164
Synonyms: nucleoside breakdown; nucleoside catabolism; nucleoside degradation
Parent terms: is a nucleoside metabolic process; is a nucleobase-containing small molecule catabolic process; is a glycosyl compound catabolic process
Child terms with annotated genes: purine nucleoside catabolic process (7); ribonucleoside catabolic process (8); 2'-deoxyribonucleoside catabolic process (5); pyrimidine nucleoside catabolic process (3)
Aspect: biological process
Evidence codes: IEA electronic annotation

Genes annotated directly (1):
- UPP1 (uridine phosphorylase 1): involved in, IEA

Further genes annotated to more specific terms (10):
ADA, ADA2, CDA, DERA, ENPP4, GDA, MAPDA, UPP2, URAD, XDH
